Gene list: Glycogen storage disease due to muscle phosphorylase kinase deficiency ORPHA:715
Species: Homo sapiens
Database: Enrichr library Orphanet Augmented 2021
Set type: genes associated with a disease
Resource: http://www.orphadata.org/

Genes (102):
MACROD1, MAPK12, ACAT1, B4GALNT1, DST, KLHL41, TEAD1, MAGI1, ANKRD40, PACSIN3, SIX1, SLC25A4, CFAP263, OSBPL6, LDB3, KLHL31, CASKIN2, ENAH, SPIRE1, MAP4, GPT2, TTC23, ATP2A1, HOXC9, PLCD3,
TANC1, TRIM45, LSMEM2, MMACHC, IDI2, NDUFS1, OTUD7B, NT5C1A, LRP4, SLN, MYL6B, PRRG1, ADPRHL1, RBFOX2, HOMER1, PFKM, KIF1C, NCKAP1, CFL2, CMYA5, RILPL1, DHRS7C, MTSS2, IL17D, JPH1,
SIX4, GCSH, CKMT2, BCAR1, CHST3, NPHP1, SH3BGR, POPDC3, HSPA4L, ZHX3, EPB41L1, PYGO1, ZNRF3, GTF2IRD1, USP2, TMEM237, PTPN14, PHKA1, KLHL40, STRIP2, TPD52L1, ASB10, AC013461, RGS9BP, SYNC,
S100A1, SMCO1, PRKAA2, PLEKHH3, PHKG1, TACC2, ATP2A2, RAB40B, PPFIBP1, MECR, TJP1, USP13, TEAD4, PTGR2, NFIB, CAP2, NOL3, MYLK2, CAV3, SRPK3, RHBDF1, ANKRD2, LARP6, MYADML2, LIMCH1,
PTPN21, OBSL1
